PFOCR Pathway Figure Associations 2023
Organism: Homo sapiens
Source: Harmonizome

## PMC2840262__F2
Autophagy and the Ubiquitin-Proteasome System in Cardiac Dysfunction (Pathway Figure Optical Character Recognition, )
Genes: BAG1, BAG3, HDAC6, NBR1

## PMC2225459__F2
Schema illustrating the effects of (a) metformin- or AICAR-induced AMPK activation, (b)adiponectin, and (c) TZDs or PPAR alpha ligands on the rat granulosa cell steroidogenesis (Pathway Figure Optical Character Recognition, )
Genes: ADIPOR1, ADIPOR2, IGF1, IGF1R, PPARA, STAR

## PMC3082271__F5
NVN for Putative CHS-Mediated (CHS4) Medicarpin Biosynthesis.Nodes in the network resemble individual genes, and the connecting edges represent coexpressed links (Pathway Figure Optical Character Recognition, )
Genes: MTR, NEU1, STS

## PMC1819569__F6
The signalling pathways involved in Pam3Cys-induced degranulation and cytokine/chemokine production in human LAD 2, MLMC and BMMC (Pathway Figure Optical Character Recognition, )
Genes: CCL2, PAM, TLR1, TLR2

## PMC2679172__F1
Crosstalk at the initial encounter: Interplay between host defense and ameba survival strategies (Pathway Figure Optical Character Recognition, )
Genes: C2, CP, GAL, TLR2

## PMC2945811__F1
FA-regulated ICL repair (Pathway Figure Optical Character Recognition, )
Genes: ATR, ATRIP, FAAP24, FAN1, FANCM

## PMC2756045__F4
LKB1-AMPK pathway: metabolism and growth control in tumor suppression (Pathway Figure Optical Character Recognition, )
Genes: APC, CDC42, MAP2, MAP4

## PMC3019574__F3
Perspective: Expanding Role of Cyclin Dependent Kinases in Cytokine Inducible Gene Expression (Pathway Figure Optical Character Recognition, )
Genes: JAK1, STAT3, TYR

## PMC3236328__F2
The differentiation hierarchy within the mammary epithelium and potential relationships with breast cancer subtypes (Pathway Figure Optical Character Recognition, )
Genes: CD24, ERBB2, KIT, RELB

## PMC2666844__F6
Simplified schematic diagram of transforming growth factor-alpha/epidermal growth factor receptor signaling pathway (TGFA/EGFR) (Pathway Figure Optical Character Recognition, )
Genes: EGFR, GRB2, TGFA

## PMC3006290__F1
Proposed signaling scheme for ischemic preconditioning (Pathway Figure Optical Character Recognition, )
Genes: AR, GC, GSK3B

## PMC2785525__F1
The Anticoagulant APC Pathway (Pathway Figure Optical Character Recognition, )
Genes: APC, PLG, TF

## PMC2901811__F4
II S and TOR-signaling pathway in Drosophila (Pathway Figure Optical Character Recognition, )
Genes: PDK1, PTEN, RHEB, TSC1, TSC2

## PMC3035137__F2
Effects of Hfe deficiency and the associated low hepcidin and intracellular iron levels on macrophage TLR4 signaling (Pathway Figure Optical Character Recognition, )
Genes: HFE, MAL, MYD88, TLR2, TLR3, TLR4

## PMC1539153__F6
Model for control of carbon source-dependent growth and development by GPR-4 and heterotrimeric G proteins in N (Pathway Figure Optical Character Recognition, )
Genes: CR1, GNB1, GPR4

## PMC3204078__F5
SHP-1 activation and modulation on ghrelin signaling to Akt (Pathway Figure Optical Character Recognition, )
Genes: MLST8, MTOR, PDK1, RICTOR

## PMC2845723__F2
The bile salt synthetic pathway (Pathway Figure Optical Character Recognition, )
Genes: CYP27A1, CYP7A1, HSD3B7

## PMC3083885__F1
Insulin signaling pathway showing binding of insulin with the insulin receptor leading to the activation of glucose transporter 4 which imports glucose into the cell (Pathway Figure Optical Character Recognition, )
Genes: FOXO1, IRS1, IRS2

## PMC2981611__F1
Wnt Signaling and Mammary Stem Cells (Pathway Figure Optical Character Recognition, )
Genes: LRP5, LRP6, ROR2, RYK, SRC

## PMC3201744__F1
MiR-21, miR-126, and miR-148a directly or indirectly regulate DNMT1 in SLE CD4+ T cells.A (Pathway Figure Optical Character Recognition, )
Genes: CD4, CD70, DNMT1, EGFL7, RASGRP1, TF

## PMC2168916__F7
Regulation of the AHR-XRE pathway by NRF2 (Pathway Figure Optical Character Recognition, )
Genes: AHR, ARNT, CYP1B1, KEAP1

## PMC3193400__F2
Activation of NFKB and regulation of downstream transcriptional antioxidant and pro-oxidant targets (Pathway Figure Optical Character Recognition, )
Genes: CYP2E1, GPX1, MT3, RELA, RELB

## PMC2581770__F3
TNFR and LTBR signaling pathways for NFKB activation (Pathway Figure Optical Character Recognition, )
Genes: LTBR, RELA, RELB

## PMC3195227__F1
A schematic diagram of the kynurenine pathway (Pathway Figure Optical Character Recognition, )
Genes: ACMSD, KMO, KYNU, QPRT

## PMC2594010__F2
Regulation of metastasis in colorectal adenocarcinoma: A collision between development and tumor biology (Pathway Figure Optical Character Recognition, )
Genes: APC, CDH1, GSK3B, MYC, WNT1

## PMC3159114__F10
Role of GPx-1 in modulating apoptosis (Pathway Figure Optical Character Recognition, )
Genes: BAX, BID, FAS, GPX1

## PMC2635127__F1
Erk non-Smad pathway (Pathway Figure Optical Character Recognition, )
Genes: GRB2, SMAD3, SMAD4

## PMC3179879__F5
Abrin (ABR)-triggered apoptosis (Pathway Figure Optical Character Recognition, )
Genes: ABRA, BAX, PHB1, ROS1

## PMC2930673__F1
Cellular iron processing (Pathway Figure Optical Character Recognition, )
Genes: ABCB10, ABCB7, FES, PCBP1, TF

## PMC17313__F1
Known genes of tryptophan metabolism in E (Pathway Figure Optical Character Recognition, )
Genes: C3, MTR, TYR

